TG(20:1(11Z)/o-18:0/20:5(5Z,8Z,11Z,14Z,17Z))
Homo sapiens, Harmonizome dataset HMDB Metabolites of Enzymes

Link: http://www.hmdb.ca/metabolites/HMDB50866
Set type: metabolite
Association: protein-metabolite associations by manual literature curation
Measurement: association by literature curation

Genes (34):
CPT1B, LPL, LIPF, DGAT1, CEL, APOA5, CPT1A, APOA4, LIPE, CES1, PNPLA4, P4HB, MOGAT1, MTTP, APOB, PNPLA3, CD36, LIPA, PNLIP, PNLIPRP1, MOGAT3, PLB1, CETP, SLC27A1, LIPG,
LIPC, PNLIPRP2, MGLL, APOA1, APOC3, APOE, DGAT2, CPT2, MOGAT2
